Disease: Joint Dislocations
Species: Rattus norvegicus
Database: Rat Genome Database disease ontology annotations
Description: Displacement of bones from their normal positions at a joint.
Identifier: DOID:9003279
Synonyms: Inferior Dislocation; Inferior Dislocations; Joint Dislocation; Joint Subluxation; Joint Subluxations; Luxatio Erecta
Parent terms: is a bone disease; is a Wounds and Injuries
Child terms with annotated genes: spondyloepimetaphyseal dysplasia with joint laxity (3); Larsen syndrome (4); Larsen-Like Syndromes (3); Shoulder Dislocation (5); Patellar Dislocation (5); Knee Dislocation (6); INTELLECTUAL DEVELOPMENTAL DISORDER WITH SHORT STATURE, FACIAL ANOMALIES, AND SPEECH DEFECTS (1); Hip Dislocation (22)
Evidence codes: ISO sequence orthology

Genes annotated directly (15):
- Adamts2 (ADAM metallopeptidase with thrombospondin type 1 motif, 2): ISO from ClinVar PMID:25741868
- Alg12 (ALG12, alpha-1,6-mannosyltransferase): ISO from ClinVar PMID:15639192
- Cant1 (calcium activated nucleotidase 1): ISO from ClinVar PMID:25741868
- Col1a1 (collagen type I alpha 1 chain): ISO from ClinVar PMID:25741868
- Col1a2 (collagen type I alpha 2 chain): ISO from ClinVar PMID:17078022
- Col5a1 (collagen type V alpha 1 chain): ISO from ClinVar PMID:25741868
- Flnb (filamin B): ISO from ClinVar PMID:25741868
- Glmn (glomulin, FKBP associated protein): ISO from ClinVar PMID:25741868
- Mettl23 (methyltransferase 23, arginine): ISO from ClinVar PMID:25741868
- Pkd1 (polycystin 1, transient receptor potential channel interacting): ISO from ClinVar PMID:25741868
- Ptch1 (patched 1): ISO from ClinVar PMID:25741868
- Ski (Ski proto-oncogene): ISO from ClinVar PMID:25741868
- Slc2a10 (solute carrier family 2 member 10): ISO from ClinVar PMID:17935213
- Tgfb2 (transforming growth factor, beta 2): ISO from ClinVar PMID:25046559
- Tnxb (tenascin XB): ISO from ClinVar PMID:25741868

Genes annotated directly: ISO from ClinVar (5):
Tcf20, Kmt2b, Tgfbr1, Stag2, Atp7a

Further genes annotated to more specific terms (36):
Dync1h1 Piezo2 Tpm3 B3gat3 Camk2a Col11a2 Ecel1 Zcchc8 Col6a1 Asxl3 Snw1 Fbxl3 Mecp2 Gzf1 Clcn3 Tor1a Aspn Ext1 Kdm3b Tlk2 Gck Mef2c Arid1b Exoc6b Slc19a3
Col27a1 mt-Nd1 Obsl1 Kif22 B3galt6 Chmp1a Vps13b Pycr1 Tab2 Champ1 Chst3
